Gene set: MP_ABNORMAL_MUCOUS_GLAND_MORPHOLOGY
Species: Mus musculus
Database: MSigDB 2026.2.Mm, Mammalian Phenotype Ontology
Description: any structural anomaly of any exocrine gland in which the principal secretory cells are mucus-secreting cells; mucus is a slippery secretion with lubricating or protective function produced by, and covering, mucous membranes; mucous glands typically stain lighter than serous glands during standard histological preparation; most are multicellular, but goblet cells are single-celled glands
Exact source: MP:0014032

Members (30):
Cav1, Cdh5, Lhcgr, Fzd1, Ppt2, Nkx3-1, Cenpb, Lef1, Nup35, Fgf10, Kpna1, Ash1l, Stard7, Edar, Hoxa11, Timp1, Igf2r, Fancl, Wnt7a, Pdx1, Cftr, Cables1, Sox2, Pgr, Bmpr1b,
Fshr, Foxl1, Npc1, Esr1, Arid5b
